# Leukemia_Stumpel09_20genes_2C

Organism: Homo sapiens
Source: GeneSigDB
Tissue: Leukemia
Study organism: Human
Platform: Agilent Array (custom)
Source paper: PMID 19855078, TableS2c1

Table S2. The top 20 of genes most significantly hypermethylated in each genetic subtype of infant ALL (acute lymphoblastic leukemia) (compared with the other subgroups) are listed in order of decreasing statistical significance  Top20 methylated in t(9;11)-positive cases: (permutation testing (global test): p-value=0.0022)

Genes (15):
- TAC1 (tachykinin precursor 1)
- SIX1 (SIX homeobox 1)
- EFNA1 (ephrin A1)
- ZFP36L1 (ZFP36 like 1 zinc finger CCCH-type)
- TAF12 (TATA-box binding protein associated factor 12)
- ABLIM1 (actin binding LIM protein 1)
- ARRDC3 (arrestin domain containing 3)
- KHDRBS3 (KH RNA binding domain containing, signal transduction associated 3)
- GRIK2 (glutamate ionotropic receptor kainate type subunit 2)
- CLK4 (CDC like kinase 4)
- H3-3A (H3.3 histone A)
- LARS1 (leucyl-tRNA synthetase 1)
- LHX2 (LIM homeobox 2)
- ZNF252P-AS1 (ZNF252P antisense RNA 1)
- PSMA3 (proteasome 20S subunit alpha 3)
